Phenotype: Subcapsular cataract
Species: Homo sapiens
Database: Human Phenotype Ontology gene annotations
Description: A cataract that affects the region of the lens directly beneath the capsule of the lens.
Identifier: HP:0000523
Synonyms: Subcapsular cataracts; Subcapsular lenticular cataracts; Subcapsular opacities
Parent terms: is a Cataract
Child terms with annotated genes: Posterior subcapsular cataract (126); Anterior subcapsular cataract (6)

Genes with this phenotype in their diseases (16):
- PRPF8 (pre-mRNA processing factor 8): retinitis pigmentosa 13 (OMIM:600059, 4/11)
- PAX6 (paired box 6): Peters anomaly (ORPHA:708, very frequent)
- ABHD5 (abhydrolase domain containing 5, lysophosphatidic acid acyltransferase): Neutral lipid storage disease with ichthyosis (ORPHA:98907, frequent); Dorfman-Chanarin disease (OMIM:275630)
- COL4A3 (collagen type IV alpha 3 chain): Autosomal recessive Alport syndrome (ORPHA:88919, occasional)
- TMEM216 (transmembrane protein 216): retinitis pigmentosa 98 (OMIM:620996, 2/2)
- COL4A4 (collagen type IV alpha 4 chain): Autosomal recessive Alport syndrome (ORPHA:88919, occasional)
- ABHD12 (abhydrolase domain containing 12, lysophospholipase): PHARC syndrome (OMIM:612674)
- PITX2 (paired like homeodomain 2): Peters anomaly (ORPHA:708, very frequent)
- NR6A1 (nuclear receptor subfamily 6 group A member 1): oculovertebral syndrome (OMIM:621277, 1/1)
- LRP5 (LDL receptor related protein 5): exudative vitreoretinopathy 1 (OMIM:133780); exudative vitreoretinopathy 4 (OMIM:601813)
- FOXE3 (forkhead box E3): Peters anomaly (ORPHA:708, very frequent)
- FZD4 (frizzled class receptor 4): exudative vitreoretinopathy 1 (OMIM:133780)
- FOXC1 (forkhead box C1): Peters anomaly (ORPHA:708, very frequent)
- OAT (ornithine aminotransferase): Gyrate atrophy of choroid and retina (ORPHA:414, frequent)
- CYP1B1 (cytochrome P450 family 1 subfamily B member 1): Peters anomaly (ORPHA:708, very frequent)
- ALMS1 (ALMS1 centrosome and basal body associated protein): Alstrom syndrome (OMIM:203800)

Further genes annotated to more specific terms (123):
- ABCA4 (ATP binding cassette subfamily A member 4)
- ADAMTS18 (ADAM metallopeptidase with thrombospondin type 1 motif 18)
- AGBL5 (AGBL carboxypeptidase 5)
- AHI1 (Abelson helper integration site 1)
- AHR (aryl hydrocarbon receptor)
- ARHGEF18 (Rho/Rac guanine nucleotide exchange factor 18)
- ARL2BP (ARF like GTPase 2 binding protein)
- ARL3 (ARF like GTPase 3)
- ARL6 (ARF like GTPase 6)
- ATP7B (ATPase copper transporting beta)
- BBS1 (Bardet-Biedl syndrome 1)
- BBS2 (Bardet-Biedl syndrome 2)
- BBS5 (Bardet-Biedl syndrome 5)
- BEST1 (bestrophin 1)
- CA4 (carbonic anhydrase 4)
- CABP4 (calcium binding protein 4)
- CC2D2A (coiled-coil and C2 domain containing 2A)
- CDHR1 (cadherin related family member 1)
- CERKL (CERK like autophagy regulator)
- CFAP20 (cilia and flagella associated protein 20)
- CFAP410 (cilia and flagella associated protein 410)
- CFAP418 (cilia and flagella associated protein 418)
- CHM (CHM Rab escort protein)
- CHMP4B (charged multivesicular body protein 4B)
- CLN3 (CLN3 lysosomal/endosomal transmembrane protein, battenin)
- CLRN1 (clarin 1)
- CNBP (CCHC-type zinc finger nucleic acid binding protein)
- CNGA1 (cyclic nucleotide gated channel subunit alpha 1)
- CNGB1 (cyclic nucleotide gated channel subunit beta 1)
- COQ8B (coenzyme Q8B)
- CRB1 (crumbs cell polarity complex component 1)
- CRX (cone-rod homeobox)
- DHDDS (dehydrodolichyl diphosphate synthase subunit)
- DHX38 (DEAH-box helicase 38)
- EYS (EGF-like photoreceptor maintenance factor)
- FAM161A (FAM161 centrosomal protein A)
- FAS (Fas cell surface death receptor)
- FSCN2 (fascin actin-bundling protein 2, retinal)
- FSD1L (fibronectin type III and SPRY domain containing 1 like)
- FTL (ferritin light chain)
- GJA8 (gap junction protein alpha 8)
- GUCA1B (guanylate cyclase activator 1B)
- HGSNAT (heparan-alpha-glucosaminide N-acetyltransferase)
- HKDC1 (hexokinase domain containing 1)
- HLA-DRB1 (major histocompatibility complex, class II, DR beta 1)
- HYAL2 (hyaluronidase 2)
- IDH3A (isocitrate dehydrogenase (NAD(+)) 3 catalytic subunit alpha)
- IDH3B (isocitrate dehydrogenase (NAD(+)) 3 non-catalytic subunit beta)
- IFT140 (intraflagellar transport 140)
- IFT172 (intraflagellar transport 172)
- IFT43 (intraflagellar transport 43)
- IFT88 (intraflagellar transport 88)
- IMPDH1 (inosine monophosphate dehydrogenase 1)
- IMPG1 (interphotoreceptor matrix proteoglycan 1)
- IMPG2 (interphotoreceptor matrix proteoglycan 2)
- KCNJ13 (potassium inwardly rectifying channel subfamily J member 13)
- KIAA1549 (KIAA1549)
- KIZ (kizuna centrosomal protein)
- KLHL7 (kelch like family member 7)
- LCA5 (lebercilin LCA5)
- LRAT (lecithin retinol acyltransferase)
- MAK (male germ cell associated kinase)
- MERTK (MER proto-oncogene, tyrosine kinase)
- NEK2 (NIMA related kinase 2)
- NF2 (NF2, moesin-ezrin-radixin like (MERLIN) tumor suppressor)
- NR2E3 (nuclear receptor subfamily 2 group E member 3)
- NRL (neural retina leucine zipper)
- OFD1 (OFD1 centriole and centriolar satellite protein)
- OPA3 (outer mitochondrial membrane lipid metabolism regulator OPA3)
- OTX2 (orthodenticle homeobox 2)
- PCARE (photoreceptor cilium actin regulator)
- PDE6A (phosphodiesterase 6A)
- PDE6B (phosphodiesterase 6B)
- PDE6G (phosphodiesterase 6G)
- POLR3GL (RNA polymerase III subunit GL)
- POMGNT1 (protein O-linked mannose N-acetylglucosaminyltransferase 1 (beta 1,2-))
- PRCD (photoreceptor disc component)
- PROM1 (prominin 1)
- PRPF3 (pre-mRNA processing factor 3)
- PRPF31 (pre-mRNA processing factor 31)
- PRPF4 (pre-mRNA splicing tri-snRNP complex factor PRPF4)
- PRPF6 (pre-mRNA processing factor 6)
- PRPH2 (peripherin 2)
- PTPN22 (protein tyrosine phosphatase non-receptor type 22)
- RBP3 (retinol binding protein 3)
- RDH12 (retinol dehydrogenase 12)
- REEP6 (receptor accessory protein 6)
- RGR (retinal G protein coupled receptor)
- RHO (rhodopsin)
- RLBP1 (retinaldehyde binding protein 1)
- RNU4-2 (RNA, U4 small nuclear 2)
- RNU6-1 (RNA, U6 small nuclear 1)
- RNU6-2 (RNA, U6 small nuclear 2)
- RNU6-8 (RNA, U6 small nuclear 8)
- RNU6-9 (RNA, U6 small nuclear 9)
- ROM1 (retinal outer segment membrane protein 1)
- RP1 (RP1 axonemal microtubule associated)
- RP1L1 (RP1 like 1)
- RP2 (RP2 activator of ARL3 GTPase)
- RP9 (RP9 pre-mRNA splicing factor)
- RPE65 (retinoid isomerohydrolase RPE65)
- RPGR (retinitis pigmentosa GTPase regulator)
- RPGRIP1 (RPGR interacting protein 1)
- SAG (S-antigen visual arrestin)
- SAXO6 (stabilizer of axonemal microtubules 6)
- SCAPER (S-phase cyclin A associated protein in the ER)
- SEMA4A (semaphorin 4A)
- SLC7A14 (solute carrier family 7 member 14)
- SNRNP200 (small nuclear ribonucleoprotein U5 subunit 200)
- SPATA7 (spermatogenesis associated 7)
- SPRTN (SprT-like N-terminal domain)
- TONSL (tonsoku like, DNA repair protein)
- TOPORS (TOP1 binding arginine/serine rich protein, E3 ubiquitin ligase)
- TTC8 (tetratricopeptide repeat domain 8)
- TUB (TUB bipartite transcription factor)
- TULP1 (TUB like protein 1)
- UBAP1L (ubiquitin associated protein 1 like)
- UNC45B (unc-45 myosin chaperone B)
- USH2A (usherin)
- WT1 (WT1 transcription factor)
- XYLT2 (xylosyltransferase 2)
- ZNF408 (zinc finger protein 408)
- ZNF513 (zinc finger protein 513)
